# salpingitis

Organism: Homo sapiens
Source: Rat Genome Database disease ontology annotations
Evidence codes: IEP expression pattern; ISO sequence orthology

A fallopian tube disease that is characterized by inflammation of the fallopian tube.

Genes annotated directly (1):
- CFTR (CF transmembrane conductance regulator): IEP PMID:19012687; ISO PMID:19012687 | treatment, ISO PMID:19012687

Identifier: DOID:5733
Synonyms: salpingitides
Parent terms: is a pelvic inflammatory disease; is a fallopian tube disease
